Organism: Homo sapiens
Source: miEAA, miRPathDB GO Molecular function mature

microRNAs (1):
hsa-miR-744-5p

microRNA set: RNA-directed 5'-3' RNA polymerase activity
